resistance to chemicals: increased (tamoxifen)
Saccharomyces cerevisiae S288C, Saccharomyces Genome Database phenotype annotations

Parent terms: is a resistance to chemicals: increased

Genes whose perturbation gives this phenotype (1):
- PDR5 (ATP-binding cassette multidrug transporter PDR5): reduction of function, classical genetics PMID:31757931; reduction of function, classical genetics, same increase in resistance as pdr5-S837A and pdr5-S854A mutants PMID:31757931
